# CENPA (centromere protein A)

Organism: Homo sapiens
Source: ChEA3 tissue library, all tissues
Content: genes co-expressed with the factor in samples of this tissue

Co-expressed genes (300):
KIF2C, PLK1, CCNA2, UBE2C, CCNB1, CDC20, TPX2, AURKB, GTSE1, TROAP, CDCA2, HJURP, CCNB2, CDCA8, PRC1, TOP2A, KIF20A, ARHGAP11A, RUMY3, KIF4A, RUMY2, SPAG5, NUSAP1, NCAPH, NCAPG,
CCNF, KIFC1, RACGAP1, CKS1B, CDCA3, KIF23, AURKA, OIP5, CKAP2L, RUMY4, HMGB2, SACK1D, HMMR, MYBL2, TTK, FOXM1, CEP55, UBE2T, PIMREG, UBE2S, SHCBP1, CDKN3, KNSTRN, CDCA5, PBK,
DLGAP5, NUF2, BUB1B, ASPM, RUMY1, KIF22, SAPCD2, BIRC5, NCAPD2, TEDC2, ECT2, KIF14, KIF11, DEPDC1, PCNA, POC1A, SMC4, MELK, CENPE, CKAP2, SPDL1, FBXO5, BUB1, CENPN, STIL,
NEK2, TYMS, ESPL1, MKI67, CKS2, TUBB4B, NCAPG2, ANLN, KIF18A, HASPIN, RPS10, CDK1, RRM2, TACC3, DTYMK, CDC25C, TUBA1B, INCENP, RPS7, E4F1, PLK4, PSRC1, RECQL4, RPSA, PTTG1,
ARHGDIA, DSCC1, KPNA2, BOD1, C1QBP, RCE1, SMC2, DNAJC9, OR6L2P, PKMYT1, NTN3, OOEP, TCF19, AJM1, SLC25A10, TICRR, CDT1, LMNB2, HROB, AHCY, PHF19, DPPA5, MLST8, SOX15, PPM1G,
GGCX, SKA3, KIF15, HNRNPAB, RCC1, MAD2L1, SSRP1, IQGAP3, CENPF, CKAP5, H2AX, DNMT1, SGO2, NDC80, TEAD4, RAN, PA2G4, ZWINT, PTBP1, MTFR2, PHF13, EIF3B, TMPO, MND1, RPS17,
DIAPH3, DPPA3, CIP2A, TK1, ANP32B, DDIAS, HMGB3, HSF2BP, ACP4, KAZALD1, HDGF, CSE1L, DEPDC1B, TRIP13, PPIA, LMNB1, ATAD2, CENPH, NDC1, PIF1, CDC25A, RPL7A, RANBP1, E2F1, COX20,
HDGFL1, RPLP0, G2E3, NME2, FZR1, CDC45, KHDC1L, KIF20B, BCL2L10, LSM4, FANCI, ACTL8, SNRPB, TFDP1, ZNF446, BORA, EZHIP, PAIP1, SGO1, CCNE1, MIS18A, MCM2, KHDC3L, WDR5, TOMM40,
MRPL37, RP11-88I21.1, RRM1, PSMG1, GPHA2, MRPL12, DARS2, NEIL3, NCAPD3, SMPD4, SKP2, SRM, NSD2, RAD54L, RAD51AP1, CCT3, SPSB2, TIGD5, KPNB1, DPPA3P2, OR8G5, RFC3, ESCO2, PABPN1L, DKC1,
RRP36, CDC25B, CIMAP1A, BOP1, NPM3, TEX19, TRIM28, WDR77, CCT5, HEXIM1, FOXR1, EXO1, FBL, LRRC59, MCM4, JMJD8, CEP85, CCDC86, ALYREF, NUP62, KMT5A, KHDC1P1, FEN1, UTP14A, ZNF79,
TUBBP5, SAP30, EBLN1, KPNA7, BUB3, CDK7, ERCC6L, RUVBL1, SNRPC, AUNIP, CFAP58, WFIKKN1, USP1, DMRTB1, NUP205, AURKC, GTF2A1L, SAE1, CDKN2C, CCT4, H1-8, MAGOH, RPL8, TENT4A, CENPW,
ARHGAP19, NLRP9, TUBB8P7, CIMAP1B, PPIH, RHEBL1, DEK, SPC24, EIF5A, NLRP4, LRRC24, CIT, SLBP, POLD1, DYNC2I2, RTEL1-TNFRSF6B, SNRPA, YBX1, PRAMEF18, IPO4, PHB1, RNF224, ATAD3A, PARL, B4GALT2
